Altruism
Homo sapiens, Enrichr library PhenGenI Association 2021

Set type: genes mapped to variants associated with a trait
Resource: https://www.ncbi.nlm.nih.gov/gap/phegeni

Genes (60):
SLC25A24, SHISAL1, CES5A, GLRX3P1, SGSM1, TFCP2L1, EIF2AP4, RBMX2P1, CD109, GNAO1, RPL21P72, MANCR, CXCL13, ZNF879, UBAP1, LINC00309, MRPS18CP6, FTLP9, RNU7-53P, MIR1255B1, FHIT, OR1AB1P, NEB, TPM4, CNTN4,
LRP1B, SNX33P1, DTHD1, KIF24, HSPA8P17, MSC-AS1, RIPK2, RPL21P103, RND3, NRIP1, RPL9P21, MTCL1P1, FABP5P10, CRACR2A, LEKR1, SMNP, USP10, MMADHC, LINC00703, OPN3, VAV3-AS1, TRE-CTC9-1, TMEM131, CRISPLD2, LRIG3,
HSD17B12, MIR4433B, SLC25A6P2, ATXN8OS, FOXK1, RPS17P7, HSPA8P4, EPHA7, XYLT1, RNA5SP272
